GO term: xenobiotic catabolic process
Species: Homo sapiens
Database: Gene Ontology annotations
Description: The chemical reactions and pathways resulting in the breakdown of a xenobiotic compound, a compound foreign to the organism exposed to it, carried out by individual cells. It may be synthesized by another organism (like ampicilin) or it can be a synthetic chemical.
Identifier: GO:0042178
Synonyms: xenobiotic breakdown; xenobiotic catabolism; xenobiotic degradation
Parent terms: is a xenobiotic metabolic process; is a catabolic process
Child terms with annotated genes: phenylacetate catabolic process (1); dibenzo-p-dioxin catabolic process (1)
Aspect: biological process
Evidence codes: IBA biological aspect of ancestor; IDA direct assay; IEA electronic annotation; IMP mutant phenotype; ISS sequence or structural similarity; TAS traceable author statement

Genes annotated directly (31):
- CRYZ (crystallin zeta): involved in, IDA PMID:17497241
- GSTM4 (glutathione S-transferase mu 4): involved in, IDA PMID:8373352; IEA
- UGT2B10 (UDP glucuronosyltransferase family 2 member B10): involved in, IDA PMID:17576790; IDA PMID:18238858; IDA PMID:28803208
- CYP1B1 (cytochrome P450 family 1 subfamily B member 1): involved in, IBA
- CYP2C18 (cytochrome P450 family 2 subfamily C member 18): involved in, IBA
- TPMT (thiopurine S-methyltransferase): involved in, TAS
- UGT1A10 (UDP glucuronosyltransferase family 1 member A10): involved in, IDA PMID:18556656
- PRKCE (protein kinase C epsilon): involved in, IMP PMID:18556656
- NOS1 (nitric oxide synthase 1): involved in, ISS
- DPYD (dihydropyrimidine dehydrogenase): involved in, IDA PMID:8083224
- GSTM1 (glutathione S-transferase mu 1): involved in, IDA PMID:8373352; IEA
- GSTM2 (glutathione S-transferase mu 2): involved in, IDA PMID:16549767; IDA PMID:2034681; IDA PMID:8373352; IEA
- CYP3A5 (cytochrome P450 family 3 subfamily A member 5): involved in, IDA PMID:15039299; IEA
- UPP2 (uridine phosphorylase 2): involved in, IDA PMID:12849978
- ACSL1 (acyl-CoA synthetase long chain family member 1): involved in, IEA
- NR1I2 (nuclear receptor subfamily 1 group I member 2): involved in, IDA PMID:12578355
- GSTM3 (glutathione S-transferase mu 3): involved in, IDA PMID:8373352
- CYP3A4 (cytochrome P450 family 3 subfamily A member 4): involved in, IDA PMID:15039299; IDA (has input domperidone) PMID:15327587; IMP PMID:18356043; IDA PMID:18619574; 1 more
- CYP2D6 (cytochrome P450 family 2 subfamily D member 6 (gene/pseudogene)): involved in, IDA PMID:15039299
- UGT1A4 (UDP glucuronosyltransferase family 1 member A4): involved in, IDA PMID:17576790; IDA PMID:18238858; IDA PMID:28803208
- CYP2C9 (cytochrome P450 family 2 subfamily C member 9): involved in, IMP PMID:18356043; IDA PMID:18619574; IBA
- NUDT15 (nudix hydrolase 15): involved in, IMP PMID:26878724
- CYP2A6 (cytochrome P450 family 2 subfamily A member 6): involved in, IDA PMID:15680923
- UGT1A7 (UDP glucuronosyltransferase family 1 member A7): involved in, IDA PMID:18556656
- CYP1A2 (cytochrome P450 family 1 subfamily A member 2): involved in, IMP PMID:18356043; IDA PMID:18619574; IBA
- CYP1A1 (cytochrome P450 family 1 subfamily A member 1): involved in, IBA
- CYP2C19 (cytochrome P450 family 2 subfamily C member 19): involved in, IDA PMID:19029318; IBA
- GSTO1 (glutathione S-transferase omega 1): involved in, IDA PMID:12928150
- CYP2C8 (cytochrome P450 family 2 subfamily C member 8): involved in, IDA PMID:18619574; IBA
- CYP2B6 (cytochrome P450 family 2 subfamily B member 6): involved in, IDA PMID:19029318
- CYP2D7 (cytochrome P450 family 2 subfamily D member 7 (gene/pseudogene)): involved in, IDA PMID:15051713

Shown not to apply (1):
- CYP2D7 : involved in, IDA PMID:18838503

Further genes annotated to more specific terms (1):
- ACAA1 (acetyl-CoA acyltransferase 1)
